microRNA set: RFX7
Species: Homo sapiens
Database: miEAA, NPInter mature

microRNAs (45):
hsa-miR-105-3p, hsa-miR-1276, hsa-miR-129-2-3p, hsa-miR-146a-3p, hsa-miR-146b-3p, hsa-miR-1539, hsa-miR-16-2-3p, hsa-miR-195-3p, hsa-miR-203a-3p, hsa-miR-205-5p, hsa-miR-2052, hsa-miR-219a-2-3p, hsa-miR-221-3p, hsa-miR-3116, hsa-miR-3133, hsa-miR-3140-3p, hsa-miR-3143, hsa-miR-3163, hsa-miR-33a-3p, hsa-miR-340-3p, hsa-miR-409-3p, hsa-miR-410-3p, hsa-miR-4254, hsa-miR-4261, hsa-miR-4272,
hsa-miR-4307, hsa-miR-4311, hsa-miR-4325, hsa-miR-494-3p, hsa-miR-514a-3p, hsa-miR-543, hsa-miR-548g-3p, hsa-miR-548x-3p, hsa-miR-551b-3p, hsa-miR-570-3p, hsa-miR-583, hsa-miR-590-3p, hsa-miR-606, hsa-miR-627-5p, hsa-miR-641, hsa-miR-643, hsa-miR-7-1-3p, hsa-miR-7-2-3p, hsa-miR-7153-5p, hsa-miR-889-3p
